GO term: directional locomotion
Species: Bos taurus
Database: Gene Ontology annotations
Description: Self-propelled movement of a cell or organism from one location to another along an axis.
Identifier: GO:0033058
Parent terms: is a locomotion
Aspect: biological process
Evidence codes: ISS sequence or structural similarity

Genes annotated directly (1):
- ARPIN (actin related protein 2/3 complex inhibitor): involved in, ISS
